Organism: Mus musculus
Source: CellMarker 2.0
Tissue: Gastric corpus
Condition: normal

Marker genes (1):
- Sox9 (SRY (sex determining region Y)-box 9): experiment (PMID 32709613)

Cell type: Progenitor cell, Gastric corpus
Cell Ontology: CL:0011026
Papers: Mist1+ gastric isthmus stem cells are regulated by Wnt5a and expand in response to injury and inflammation in mice. Gut 2020 (PMID 32709613)
